# microtubule organization biogenesis variant WBPhenotype:0001588

Organism: Caenorhabditis elegans
Source: WormEnrichr library RNAi Phenotypes WormBase 2018
Set type: genes associated with a phenotype

Genes (25):
air-1, ben-1, csn-6, evl-20, goa-1, gpa-16, gpb-1, gsa-1, inx-14, inx-22, kin-2, klp-7, mel-26, noca-1, par-2, par-3, rab-11.1, rack-1, tac-1, tbb-1, tbb-2, wee-1.3, Y47G6A.25, zyg-8, zyg-9
